Organism: Homo sapiens
Source: Harmonizome dataset Pathway Commons Protein-Protein Interactions
Set type: interacting protein
Association: protein-protein associations from low-throughput or high-throughput protein-protein interaction data
Measurement: association by data aggregation

Genes (8):
ACTN2 UBC MYC SRPK2 SRPK1 PRKACA HNF4A CALM1

Gene set: KCNN2
potassium channel, calcium activated intermediate/small conductance subfamily N alpha, member 2. Action potentials in vertebrate neurons are followed by an afterhyperpolarization (AHP) that may persist for several seconds and may have profound consequences for the firing pattern of the neuron. Each component of the AHP is kinetically distinct and is mediated by different calcium-activated potassium channels. The protein encoded by this gene is activated before membrane hyperpolarization and is thought to regulate neuronal excitability by contributing to the slow component of synaptic AHP. This gene is a member of the KCNN family of potassium channel genes. The encoded protein is an integral membrane protein that forms a voltage-independent calcium-activated channel with three other calmodulin-binding subunits. Alternate splicing of this gene results in multiple transcript variants. [provided by RefSeq, May 2013] (NCBI Entrez Gene Database, 3781)
Link: http://www.ncbi.nlm.nih.gov/gene/3781
